GTP-dependent protein kinase activity
Mus musculus, Gene Ontology annotations

GTP dependent catalysis of the reaction: ATP + a protein serine/threonine = ADP + protein serine/threonine phosphate.

Identifier: GO:0034211
Parent terms: is a protein serine/threonine kinase activity
Aspect: molecular function
Evidence codes: IDA direct assay; IEA electronic annotation; ISO sequence orthology

Genes annotated directly (2):
- Lrrk2 (leucine-rich repeat kinase 2): enables, IEA; ISO; ISO PMID:16980962
- Brd4 (bromodomain containing 4): enables, IDA PMID:22509028
